Organism: Homo sapiens
Source: Harmonizome dataset DisGeNET Gene-Disease Associations
Set type: disease
Association: gene-disease associations curated from genetic association studies
Measurement: genetic association by data aggregation from genome-wide association and other genetic association studies

Genes (12):
- ACR (acrosin)
- ACTB (actin beta)
- AKT1 (AKT serine/threonine kinase 1)
- CAPN3 (calpain 3)
- CS (citrate synthase)
- DMD (dystrophin)
- F2 (coagulation factor II, thrombin)
- IL6 (interleukin 6)
- LEP (leptin)
- MTM1 (myotubularin 1)
- MYOG (myogenin)
- SGCA (sarcoglycan alpha)

Gene list: Absence Of Muscle
Link: https://www.disgenet.org/browser/0/1/0/C1456418
